# KLK10

Organism: Homo sapiens
Source: miEAA, miRTarBase mature

microRNAs (38):
- hsa-miR-194-3p
- hsa-miR-3605-5p
- hsa-miR-2392
- hsa-miR-1252-5p
- hsa-miR-1233-5p
- hsa-miR-939-5p
- hsa-miR-6825-5p
- hsa-miR-6770-5p
- hsa-miR-6077
- hsa-miR-1343-5p
- hsa-miR-6088
- hsa-miR-6880-5p
- hsa-miR-4534
- hsa-miR-4795-5p
- hsa-miR-4770
- hsa-miR-7106-5p
- hsa-miR-6778-5p
- hsa-miR-4667-5p
- hsa-miR-30c-1-3p
- hsa-miR-3150a-3p
- hsa-miR-6731-5p
- hsa-miR-6878-5p
- hsa-miR-4261
- hsa-miR-375-3p
- hsa-miR-140-5p
- hsa-miR-8085
- hsa-miR-143-3p
- hsa-miR-8089
- hsa-miR-224-5p
- hsa-miR-3175
- hsa-miR-30c-2-3p
- hsa-miR-6763-5p
- hsa-let-7f-5p
- hsa-miR-766-5p
- hsa-miR-6788-5p
- hsa-miR-4700-5p
- hsa-miR-1253
- hsa-miR-8082
